Organism: Homo sapiens
Source: Harmonizome dataset GeneRIF Biological Term Annotations
Set type: biological term
Association: gene-biological term associations from literature-supported statements describing functions of genes
Measurement: association by literature curation

Genes (14):
- GSK3B (glycogen synthase kinase 3 beta)
- MMP1 (matrix metallopeptidase 1)
- PLA2G7 (phospholipase A2 group VII)
- SPARC (secreted protein acidic and cysteine rich)
- OPHN1 (oligophrenin 1)
- MMP9 (matrix metallopeptidase 9)
- ALB (albumin)
- PTGS2 (prostaglandin-endoperoxide synthase 2)
- TGM1 (transglutaminase 1)
- KCNA2 (potassium voltage-gated channel subfamily A member 2)
- SPINK5 (serine peptidase inhibitor Kazal type 5)
- RUSF1 (RUS family member 1)
- TGM3 (transglutaminase 3)
- NFKB1 (nuclear factor kappa B subunit 1)

Set: roots
